positive regulation of glomerular filtration (GO:0003104)
Rattus norvegicus, miEAA, GO Annotations indirect mature

microRNAs (1):
rno-miR-1-3p
